Organism: Homo sapiens
Source: Enrichr library ARCHS4 TFs Coexp
Set type: genes whose expression correlates most with the named gene across public RNA-seq samples
Resource: http://amp.pharm.mssm.edu/archs4

Genes (299):
ABCA7, ABTB1, AC018755.18, AC093162.5, ADAM8, ADCY7, ADGRE3, ADGRE5, ADGRG3, AKNA, ALOX5, ANAPC2, ANXA11, AOAH, AP5B1, APBB1IP, AQP9, ARAP1, ARHGAP25, ARHGAP30, ARHGAP4, ARHGAP45, ARHGAP9, ARHGEF1, ARHGEF18,
ARHGEF2, ARRB2, ATG16L2, ATP2A3, BCL3, BCL6, BTN3A1, BTN3A3, C11orf21, C19orf38, CARD11, CCDC88B, CD300LB, CD37, CD53, CDC42SE1, CEACAM3, CFP, CHST15, CORO1A, COTL1, CRTC2, CSF2RB, CSK, CSNK1G2,
CTDSP1, CTDSP2, CTSS, CXCR1, CXCR2, CYBA, CYBC1, CYTH1, CYTH4, DBNL, DEF6, DENND1C, DENND3, DENND4B, DNM2, DOCK2, DOCK8, DOK3, DPEP2, EFHD2, EHBP1L1, EML3, ENGASE, ETS1, EVI2B,
FAM157A, FAM53B, FAM78A, FBRS, FCGR3A, FCGR3B, FGD3, FGR, FLOT2, FMNL1, FPR1, FPR2, GAK, GBP2, GIMAP8, GLT1D1, GMIP, GNAI2, GPSM3, GRB2, GRK2, GRK6, GSDMD, HCK, HCLS1,
HDAC10, HDAC7, HK3, HLA-A, HLA-B, HLA-C, HLA-E, HRH2, ICAM3, IL10RA, IL16, IL17RA, IL4R, IL6R, INPP5D, IRF9, ISY1-RAB43, ITGAL, ITGAM, ITGAX, ITGB2, JAK3, JAML, KCNQ1, KDM2A,
KDM6B, KHNYN, KIAA0040, KLF13, KLF2, LAPTM5, LCP1, LENG8, LFNG, LGALS9, LILRA1, LILRA6, LILRB2, LILRB3, LIMD2, LITAF, LRCH4, LRP10, LRRC25, LSP1, LYN, MAN2B1, MAP3K11, MAP3K3, MBD6,
MBOAT7, MCL1, MGAT1, MICAL1, MLLT6, MMP25, MNDA, MOB3A, MPEG1, MSN, MVP, MYD88, MYO15B, MYO1F, MYO1G, MYO9B, NADK, NBEAL2, NCF1, NCF1B, NCF1C, NCF2, NCF4, NCKAP1L, NFAM1,
NLRC4, NLRC5, NLRP1, NOD2, OGFR, OSCAR, P2RY13, PACS1, PARP10, PARVG, PBX2, PBXIP1, PGGHG, PIK3CD, PIK3R5, PILRA, PITPNM1, PLCB2, PLEKHO2, PNPLA6, PPM1M, PPP1R12C, PPP1R18, PPP1R9B, PPP6R1,
PREX1, PRKCD, PRKD2, PRMT2IP, PSD4, PSTPIP1, PTAFR, PTK2B, PTPN6, PTPRJ, PXN, R3HDM4, RAB43, RAC2, RAPGEF1, RARA, RASAL3, RASGRP2, RASGRP4, RASSF2, RASSF3, RASSF5, RELT, RGS14, RIN3,
RIPOR2, RNF166, RNPEPL1, RP11-564A8.8, RPS6KA1, S1PR4, SAP25, SASH3, SBNO2, SECTM1, SEMA4D, SEPTIN9, SH3BP1, SH3BP2, SHKBP1, SIGLEC5, SIGLEC9, SIPA1, SIRPB1, SIRPB2, SLC12A9, SLC46A2, SLC6A6, SMAP2, SPI1,
SSH2, STAT5B, STK10, STK40, STXBP2, SUN2, SYK, TAGAP, TAP1, TAP2, TBC1D10C, TCIRG1, TEP1, TEPSIN, TFEB, TGFB1, THEMIS2, TLN1, TLR2, TLR8, TMC6, TMC8, TMEM127, TMEM259, TNFRSF10C,
TNFRSF14, TNFRSF1A, TNFRSF1B, TRANK1, TRAPPC14, TRIM25, TXNIP, TYK2, TYMP, UBA7, UNC13D, VASP, VAV1, VSIR, WAS, WDR81, WDTC1, WIPF1, XPO6, YPEL3, ZBTB7B, ZDHHC18, ZNF276, ZYX

Gene list: STAT6 human tf ARCHS4 coexpression
